Organism: Drosophila melanogaster
Source: Alliance of Genome Resources disease annotations
Evidence codes: IEA electronic annotation

Associated genes (2):
- Hrb87F (Heterogeneous nuclear ribonucleoprotein at 87F): implicated via orthology, IEA based on HNRNPA1 (Hsa)
- Hrb98DE (Heterogeneous nuclear ribonucleoprotein at 98DE): implicated via orthology, IEA based on HNRNPA1 (Hsa)

Disease: distal myopathy 3
A distal myopathy that is characterized by adult onset of slowly progressive distal muscular weakness and atrophy affecting the upper and lower limbs, leading to difficulties using the hands and walking difficulties and that has significant linkage to 2 distinct regions on chromosomes 8p22-q11 and 12q13-q22 and that has material basis in heterozygous mutation in the HNRNPA1 gene on chromosome 12q13.
Identifier: DOID:0111189
Synonyms: distal muscular dystrophy 3; distal myopathy type 3; FINNISH UPPER LIMB-ONSET DISTAL MYOPATHY; MPD3
Parent terms: is a autosomal dominant disease; is a distal myopathy
